# negative regulation of hormone secretion (GO:0046888)

Organism: Homo sapiens
Source: miEAA, GO Annotations indirect mature

microRNAs (60):
hsa-miR-1-3p, hsa-miR-124-3p, hsa-miR-125a-5p, hsa-miR-125b-5p, hsa-miR-1288-5p, hsa-miR-181c-3p, hsa-miR-1972, hsa-miR-199a-5p, hsa-miR-199b-5p, hsa-miR-204-5p, hsa-miR-211-5p, hsa-miR-223-3p, hsa-miR-26a-5p, hsa-miR-26b-5p, hsa-miR-30c-5p, hsa-miR-3140-3p, hsa-miR-3156-3p, hsa-miR-3180-5p, hsa-miR-330-5p, hsa-miR-335-5p, hsa-miR-346, hsa-miR-3655, hsa-miR-379-5p, hsa-miR-3922-5p, hsa-miR-3928-3p,
hsa-miR-4279, hsa-miR-4286, hsa-miR-4301, hsa-miR-432-5p, hsa-miR-4330, hsa-miR-4454, hsa-miR-4645-5p, hsa-miR-4650-5p, hsa-miR-4673, hsa-miR-4708-3p, hsa-miR-4711-3p, hsa-miR-4720-3p, hsa-miR-4757-5p, hsa-miR-4768-5p, hsa-miR-4804-3p, hsa-miR-491-3p, hsa-miR-510-5p, hsa-miR-5100, hsa-miR-5193, hsa-miR-532-3p, hsa-miR-548az-5p, hsa-miR-548n, hsa-miR-548t-5p, hsa-miR-6081, hsa-miR-624-5p,
hsa-miR-660-3p, hsa-miR-6733-3p, hsa-miR-6744-3p, hsa-miR-6749-3p, hsa-miR-6778-3p, hsa-miR-6833-3p, hsa-miR-6845-3p, hsa-miR-6873-3p, hsa-miR-766-5p, hsa-miR-890
